Glomus jugulare tumors
Homo sapiens, Enrichr library Rare Diseases AutoRIF Gene Lists

Set type: genes associated with a disease
Resource: https://amp.pharm.mssm.edu/geneshot/

Genes (54):
CGA, MKI67, FRY, BAX, GK, BCR, SMS, PNMT, MEN1, THADA, ADCYAP1, PGLS, MAL, ARC, KIT, RHO, C3, GAN, CSK, GAL, ABR, C7, CDKN2B, NGF, VIM,
CD68, IDE, GFAP, NOTO, UNG, SDHD, OLAH, LIPA, COIL, CAST, AGA, PCNA, NES, CDKN2A, SDHB, TG, POR, SDHAF2, NODAL, NSF, CAD, SDHC, CD34, CD44, C2,
VIP, BID, BOLL, PRKN
